Organism: Homo sapiens
Source: Enrichr library Rare Diseases AutoRIF Gene Lists
Set type: genes associated with a disease
Resource: https://amp.pharm.mssm.edu/geneshot/

Genes (108):
- LTF (lactotransferrin)
- ADM (adrenomedullin)
- GSTP1 (glutathione S-transferase pi 1)
- IL10 (interleukin 10)
- BMI1 (BMI1 proto-oncogene, polycomb ring finger)
- MVD (mevalonate diphosphate decarboxylase)
- FAS (Fas cell surface death receptor)
- GAN (gigaxonin)
- MAK (male germ cell associated kinase)
- TP63 (tumor protein p63)
- MKI67 (marker of proliferation Ki-67)
- CDK1 (cyclin dependent kinase 1)
- EGF (epidermal growth factor)
- BCR (BCR activator of RhoGEF and GTPase)
- KIT (KIT proto-oncogene, receptor tyrosine kinase)
- CDKN1A (cyclin dependent kinase inhibitor 1A)
- HK1 (hexokinase 1)
- CD34 (CD34 molecule)
- CTNNB1 (catenin beta 1)
- EGFR (epidermal growth factor receptor)
- CRP (C-reactive protein)
- CYP2E1 (cytochrome P450 family 2 subfamily E member 1)
- MDM2 (MDM2 proto-oncogene)
- XIAP (X-linked inhibitor of apoptosis)
- MOK (MOK protein kinase)
- GPI (glucose-6-phosphate isomerase)
- TP53 (tumor protein p53)
- RHO (rhodopsin)
- APC (APC regulator of Wnt signaling pathway)
- GSK3B (glycogen synthase kinase 3 beta)
- PIK3CA (phosphatidylinositol-4,5-bisphosphate 3-kinase catalytic subunit alpha)
- CD44 (CD44 molecule (IN blood group))
- HLA-A (major histocompatibility complex, class I, A)
- PCNA (proliferating cell nuclear antigen)
- CCK (cholecystokinin)
- NODAL (nodal growth differentiation factor)
- SP1 (Sp1 transcription factor)
- CASP3 (caspase 3)
- VEGFA (vascular endothelial growth factor A)
- BAD (BCL2 associated agonist of cell death)
- STAT3 (signal transducer and activator of transcription 3)
- TMEM8B (transmembrane protein 8B)
- NANOG (Nanog homeobox)
- REN (renin)
- CCND1 (cyclin D1)
- EZH2 (enhancer of zeste 2 polycomb repressive complex 2 subunit)
- HGF (hepatocyte growth factor)
- TGFB1 (transforming growth factor beta 1)
- CLC (Charcot-Leyden crystal galectin)
- CA2 (carbonic anhydrase 2)
- RELA (RELA proto-oncogene, NF-kB subunit)
- IL6 (interleukin 6)
- CD40 (CD40 molecule)
- ABCG2 (ATP binding cassette subfamily G member 2 (JR blood group))
- ICAM1 (intercellular adhesion molecule 1)
- TERT (telomerase reverse transcriptase)
- CDK4 (cyclin dependent kinase 4)
- MMP9 (matrix metallopeptidase 9)
- BIRC5 (baculoviral IAP repeat containing 5)
- CDH1 (cadherin 1)
- BAX (BCL2 associated X, apoptosis regulator)
- ERCC1 (ERCC excision repair 1, endonuclease non-catalytic subunit)
- CXCR4 (C-X-C motif chemokine receptor 4)
- MYC (MYC proto-oncogene, bHLH transcription factor)
- CDK6 (cyclin dependent kinase 6)
- CHIA (chitinase acidic)
- IL18 (interleukin 18)
- ARC (activity regulated cytoskeleton associated protein)
- MTOR (mechanistic target of rapamycin kinase)
- NPPB (natriuretic peptide B)
- ANG (angiogenin)
- BCL2 (BCL2 apoptosis regulator)
- BPIFA1 (BPI fold containing family A member 1)
- CD4 (CD4 molecule)
- BID (BH3 interacting domain death agonist)
- CDK2 (cyclin dependent kinase 2)
- CDKN1B (cyclin dependent kinase inhibitor 1B)
- MMP2 (matrix metallopeptidase 2)
- NME1 (NME/NM23 nucleoside diphosphate kinase 1)
- RAN (RAN, member RAS oncogene family)
- VIP (vasoactive intestinal peptide)
- CCNB1 (cyclin B1)
- COL18A1 (collagen type XVIII alpha 1 chain)
- PTEN (phosphatase and tensin homolog)
- BRD7 (bromodomain containing 7)
- PRC1 (protein regulator of cytokinesis 1)
- FOXP3 (forkhead box P3)
- BCL2L1 (BCL2 like 1)
- TNF (tumor necrosis factor)
- FASLG (Fas ligand)
- RASSF1 (Ras association domain family member 1)
- CASP8 (caspase 8)
- CDKN2A (cyclin dependent kinase inhibitor 2A)
- ATM (ATM serine/threonine kinase)
- HLA-B (major histocompatibility complex, class I, B)
- SOX2 (SRY-box transcription factor 2)
- C2 (complement C2)
- ERBB2 (erb-b2 receptor tyrosine kinase 2)
- PTGS2 (prostaglandin-endoperoxide synthase 2)
- PDLIM7 (PDZ and LIM domain 7)
- NPS (neuropeptide S)
- GSTM1 (glutathione S-transferase mu 1)
- KRAS (KRas proto-oncogene, GTPase)
- RPL22 (ribosomal protein L22)
- AKT1 (AKT serine/threonine kinase 1)
- SRC (SRC proto-oncogene, non-receptor tyrosine kinase)
- XRCC1 (X-ray repair cross complementing 1)
- HIF1A (hypoxia inducible factor 1 subunit alpha)

Set: Nasopharyngeal carcinoma
